# Spongiotrophoblasts, Embryonic fibroblasts

Organism: Mus musculus
Source: singleCellBase
Tissue: Embryonic fibroblasts

Markers, PMID 30712874 (33):
- Krt18 (keratin 18)
- Pfdn1 (prefoldin 1)
- Las1l (LAS1-like (S. cerevisiae))
- Tmem14c (transmembrane protein 14C)
- Maoa (monoamine oxidase A)
- Cidea (cell death-inducing DNA fragmentation factor, alpha subunit-like effector A)
- Slc67a1 (solute carrier family 67 member 1)
- Prss8 (serine protease 8 (prostasin))
- Tulp1 (TUB like protein 1)
- Batf3 (basic leucine zipper transcription factor, ATF-like 3)
- Rdh12 (retinol dehydrogenase 12)
- Dkkl1 (dickkopf-like 1)
- 2610528J11Rik (RIKEN cDNA 2610528J11 gene)
- Cdkn1c (cyclin dependent kinase inhibitor 1C)
- Hsp25-ps1 (heat shock protein 25, pseudogene 1)
- Tex19.1 (testis expressed gene 19.1)
- Ldoc1 (regulator of NFKB signaling)
- Dynll2 (dynein light chain LC8-type 2)
- Cldn7 (claudin 7)
- Rhox9 (reproductive homeobox 9)
- mt-Cytb (cytochrome b, mitochondrial)
- Sin3b (transcriptional regulator, SIN3B (yeast))
- Dio3 (deiodinase, iodothyronine type III)
- Selenoh (selenoprotein H)
- Rhox6 (reproductive homeobox 6)
- Aqp3 (aquaporin 3)
- Phlda2 (pleckstrin homology like domain, family A, member 2)
- Tfrc (transferrin receptor)
- Mrps6 (mitochondrial ribosomal protein S6)
- Serpinb9g (serine (or cysteine) peptidase inhibitor, clade B, member 9g)
- Hspb1 (heat shock protein family B (small) member 1)
- Gkap1 (G kinase anchoring protein 1)
- Glrx5 (glutaredoxin 5)

Papers: Optimal-Transport Analysis of Single-Cell Gene Expression Identifies Developmental Trajectories in Reprogramming
